Factor: SMAD4 (SMAD family member 4)
Species: Homo sapiens
Database: ChIP-Atlas target genes
Method: ChIP-seq peaks within 1 kb of the transcription start site, averaged over public experiments; at most 1,000 genes are listed

Genes ranked by mean peak score (1000):
SKIL, PRKAB2, CHD1L, FBRS, COPS8, NPAS4, SIRT1, MTIF2, MTRNR2L2, ZNF148, MLLT11, CDC42SE1, FDXACB1, CFAP68, KCTD11, XKR7, STAM2, SERPINE1, RBPJ, OLFM2, PPP6R1, RNF103, TRIB1, MTRNR2L8, CCDC92,
JMJD1C, PPP1R13L, POLR1G, IQSEC3, LPCAT3, MIPOL1, ID1, HTR5A, PMEPA1, GNB2, DNAJB2, LRP12, BMPR2, SMAD7, DHRS3, CCDC88A, EXOC2, EP400, UAP1, H4C4, NDUFAB1, ZNF341, LRRC37A3, ZNF595, ATAD2,
TMEM9, CAPS2, RCL1, ZNF664-RFLNA, ZNF664, RCOR3, MRPL2, KLC4, MDC1, CLTC, VDAC2, RNF213, SLC45A4, MTHFD1L, USP42, PLEC, CALM2, CPLX2, TGIF1, SLC7A6, COL7A1, KLF10, BRWD1, TMEM222, MRPL38,
OPLAH, AIFM2, BRPF1, PLK3, LRP6, SPIN1, DRAP1, C11orf68, SLC44A1, FBXL13, ARMC10, DGAT2, P2RX6, BAMBI, NTMT1, ADAM17, JRK, HPN, TRIM44, OTUD7B, RWDD1, LEMD3, ZBTB45, PLOD2, NHLRC1,
ARL6IP1, HERPUD2, KDM1A, ITPK1, CTNNB1, H2AZ2, HNRNPR, CELSR3, USPL1, HMGB1, GZF1, LARS2, SNX14, ZC3H6, PIM1, NFKBIA, TNFRSF12A, CCPG1, PIERCE2, SMAP1, ACVR1, ALKBH7, FSTL3, TAGLN2, NOTCH2NLC,
CD8A, GSDMD, MOB4, NUTF2, MAP3K4, KRAS, CENPT, SERPINB1, BHLHE40, FLOT1, WDFY1, ANKS4B, NR1D2, NKIRAS1, CALM1, LOC100287896, LIPT2, E2F3, MET, ACACA, RNFT1, PRAME, HIBADH, UBE2B, CDKL3,
POLR2J3, RFX1, SPACA6, KANSL3, CTSL, SLC39A13, SERPINB6, MTF2, ARL4A, XRRA1, SPCS2, SLC20A1, HPCAL1, TUBG1, RETREG3, FOXJ3, MRPL40, HIRA, ZBTB38, ADAP1, ATXN7L2, SSBP2, GLRA1, SREBF1, NR4A1,
KDM7A, TRMT2A, RANBP1, ZBTB4, SARAF, POLR2A, NEURL2, CTSA, GNL2, TUFM, SH2B1, NCOA3, KBTBD2, NODAL, NOTCH2NLA, TTC12, BRIX1, RRP8, ILK, THEM4, OBSL1, INHA, DGAT1, USP32, LZTR1,
CCN2, NDRG1, ZSWIM7, TTC19, MTX2, CCNI, TSPAN10, NPLOC4, MYL12B, FAM107B, EPHA10, MAPKAPK3, CISH, RNF11, CCNL1, TTC38, ACSL3, TRDMT1, L1CAM, GCLM, GRHL3, WWC2, NDUFAF6, KIF13A, ZNF165,
PCK2, NCOA5, ARL5A, RNF130, MARCHF7, ARL8B, NCKAP1, TBL1XR1, PRMT3, SLC25A45, RHBDD1, TRIB3, AKAP1, NR2F6, DPY19L4, H4C12, ANKRD46, LYL1, NFE2, DCK, SLC16A1, NUB1, KLHL18, KIF9, MARCHF3,
OSBPL6, UBE3C, NRL, ZNF592, ZNF697, BARHL1, NBN, SYNRG, CPPED1, ADK, DNAJB12, NBPF1, HEY1, ZKSCAN2, CBFA2T2, SRF, NUF2, AGPS, RAPH1, BPTF, SSNA1, ANAPC2, BICD1, SMARCD2, BUD13,
ANKRD28, PLEKHF2, KCTD18, ZNRF2, TBC1D14, POLD1, PLEKHJ1, ZNRF3, H4C11, PIK3R3, KMT2A, PTPDC1, SPATA1, TMEM86A, DENND4B, PIM3, RAB37, RASAL2, CX3CL1, UBE2K, TBC1D13, AXL, SLC7A5, ZNFX1, DCAF11,
IL13RA1, UBE2D2, MAF1, DMTF1, PET117, KAT14, TBC1D5, FAM168B, IKZF5, ACADSB, NOL4L, TSPAN12, KIFC3, HES1, USP9X, ESCO1, WTAP, SOD2, PGRMC2, PARL, KLHL12, SMARCD3, SMURF2, IST1, GATAD2B,
SECISBP2, CYB5R4, FRA10AC1, ODC1, PKP4, TIGD2, GBA1, LANCL2, TARS1, NKD1, SLC25A32, DCAF13, SETD5, GP1BB, MRPL44, ERRFI1, CDK5RAP2, CRLS1, SLX1B, SLX1A, FBXO4, BOLA2B, BOLA2, WDR36, TEN1,
ACOX1, ETV4, ASPSCR1, TMEM242, MAPK1, CTCF, PPP1R3C, MOB1B, FASTKD1, RNF166, MIA2, CTU2, KANK2, ATF3, SLC39A3, RICTOR, MEMO1, ABCC6, PHACTR4, HNRNPUL1, ENOSF1, NDE1, MARF1, SRSF6, NIPSNAP2,
USP22, GET4, ZNF641, TMBIM6, ITGB1, NUP107, RAN, DCAF10, MAML3, KMT2C, ICE2, FGFR4, PLEKHA7, COXFA4, ATP7A, ZNF354A, PPP5D1P, CALM3, SGK1, TMEM87B, P4HA1, PICALM, GIPC1, VDAC1, METTL9,
MSH3, DHFR, DNAH14, TTC3, H6PD, RALGDS, RNF220, ARFGAP2, DSTYK, ARSB, AHCY, CRKL, HEATR1, H4C15, H4C14, VPS26C, RBM18, MRRF, ADGRG3, KMT5B, SFT2D2, EEIG2, SLC35E2B, CDKN2AIP, MIF4GD,
DHX40, TCF12, SEPTIN9, RNF19A, DEAF1, STX18, ID3, CHGB, PAFAH1B1, RDX, CEP135, MEFV, ZBTB40, DYNLT4, NAMPT, GNG5, GLTPD2, MAPK8IP2, LIMS1, NDUFS7, TEAD4, AFF4, BCAP29, UBN2, RNF139,
DNAJB1, KIAA0232, RBMS1, ABLIM1, USP47, QTMAN, IMPDH2, MAT2A, SNX18, FKBP9, ZC2HC1C, TRIOBP, ACYP1, NUDCD3, TMEM51, ZNF713, NAT8, YTHDF1, SLC1A4, ATXN2, PRC1, PHF3, PDCL3, RFT1, NOM1,
GPT2, GAB1, PPCDC, PIGP, MARCHF5, CPEB3, CAPRIN2, PPP1R13B, SGK3, LAPTM5, GMEB2, DTD2, TEFM, RNF32, TTI2, POLDIP3, SUN2, RUSC2, XTBD1, PXT1, KCTD20, NDRG2, GCFC2, H4C3, E2F6,
BTBD19, TOE1, MUTYH, BOLA2-SMG1P6, INTS15, TIPARP, PTP4A2, ATP5MJ, UNKL, OXR1, TENT4A, LUC7L, ZNF451, KDSR, SOWAHC, SEPTIN10, PRR5, KDM3A, ZNF76, MYADM, TCAF2, FAM3C, SP3, ILKAP, WDR62,
THAP8, SRRM3, NAGK, TLK1, STAT1, KPNA7, TPM1, HNRNPH1, SLBP, NCOA4, CLPX, AGO2, SYDE2, EBAG9, PURA, RRAS, OPN3, ITFG2, CHML, BOD1L1, VPS29, SLC25A13, RAD9B, SERTAD2, LSM2,
UBAC1, STAT3, POLD4, SMAD3, PPP1R12B, MAMSTR, EPS15, LARP1, REEP5, POLE3, HEXB, C9orf43, GSE1, PRRT1B, SH3BP4, RRP1B, HSF2BP, THAP12, GVQW3, SRD5A3, CYP20A1, WDR74, LMO7, HDDC2, COX20,
AFG3L2, WIZ, ZNF48, SIL1, KTN1, S100A2, PIGO, CABIN1, SLC25A10, GABPA, ATP5PF, ZNF787, DVL3, CTDP1, SFSWAP, DYRK3, PPP1CB, ARID1A, NBPF12, DST, FOXK2, KLHL5, DONSON, CTDSP2, SNAP25,
ZNF34, KLF4, DYNLT2, ERMARD, DUSP9, SRSF7, NOL7, ZER1, NRSN2, NBPF11, RRAGC, MCUR1, RABGGTA, NLE1, CHIC2, SEC14L1, GFI1B, WSB1, MDM2, IFRD2, PHTF1, RASSF10, DDIT4, BAIAP2, NFAT5,
DAGLB, LDLR, KIAA1586, CCDC7, OSMR, PANK2, SRSF3, CLCF1, CARNMT1, MAPK6, USP31, IRF9, ATL3, SOCS2, IVNS1ABP, DDX39A, MCM7, COQ2, AP4M1, TOB1, ESYT2, SRCAP, LOC730183, ANKRD36, PSMD14,
HDAC6, ERCC6L2, ATR, HECTD1, VOPP1, LBX2, TXNDC11, TGFB1, SEC24C, XPOT, UBE2F, POMZP3, ANK1, MED23, ACOX3, HCFC2, GLT8D2, FCHSD2, RNPS1, ZZZ3, FAM162A, MIX23, BCR, TTLL4, OSGIN2,
ZNF609, RMDN2, DCAF7, ZBTB20, UBQLN1, TRIAP1, MACROH2A1, UBR4, PRELID3A, PRDX1, ATP5F1E, HPCA, TRPC4AP, UBE2Z, TEAD1, NR1D1, SNX25, KAT6A, HSP90AB1, ZSCAN31, ROCK2, ENO3, NOTCH2, FGD4, FAM227B,
DTWD1, SLC35E2A, PLEKHM3, SPPL2A, LENG8, CCDC59, EIF2AK1, GBE1, B4GALT7, BCL2L11, RSAD1, NAB2, C1GALT1, ALDOA, ELK4, TMEM184A, PPIA, PGBD1, NFE2L2, GSPT1, MYLIP, SGK2, HEATR5A, GCLC, DCLRE1B,
AP4B1, TADA2A, DAB2, PCIF1, AP5S1, ZNF101, DESI2, HINT3, FGA, FAABTP, LIN9, ECH1, FZD5, KAZALD1, BTNL10P, GPR160, USP3, GFUS, SESN1, ZCCHC3, GTF2IRD2B, NOCT, MIOS, MSL2, GGH,
DHRS4, KLF11, ATXN2L, RNF149, RIPK1, FAM177A1, CLK1, PCK1, FZD1, TCIRG1, DDX59, SPG21, METAP1, GORASP2, BPHL, GXYLT1, UBE2D3, SIAH1, PER2, LRCH4, FBXO24, BIRC6, PFKFB3, GARS1, IL21R,
GOLPH3, GPCPD1, FAM133B, EFTUD2, DNAAF19, PPIL2, PYGO2, LOC101928120, DNAJC25-GNG10, DNAJC25, CARHSP1, PPP1R11, PDS5A, BAG2, NAGLU, MIER1, AVEN, IQUB, LOC389831, SLC39A7, RXRB, RILP, SS18, H3-3A, CEP57L1,
AJUBA, ASL, ACOT7, PPIH, PACSIN2, GLT8D1, TRIM74, SEC62, PCBD2, ARHGEF1, MTCH1, HIF1A, ABCA3, ATP1B1, SLC9B1, SAMD4A, RIPOR3, MTHFR, IBA57, CLCN6, HERPUD1, DNMT3A, C6orf136, C19orf25, TMEM65,
TNIP2, UGT2A3, ADAR, DHRS13, NIBAN2, MON1A, DCP1A, CDC14B, ZNF367, SPOPL, SAR1B, CAMTA1, ERAP1, TIMM13, TBPL1, SH3TC1, RASSF5, DHRS4L2, CASC3, STMN3, SLC25A6, GTF2E2, TBC1D7-LOC100130357, TBC1D7, BDH1,
PTCD1, CPSF4, RBM45, MRPL48, SDK1, PRMT2IP, USP30, DENR, ZNF69, NCBP3, TPT1, BACH1, RFC1, CHMP4A, FPGS, SEC24A, RAB5A, EFHB, PDE8A, ASAP2, FAM76A, SNAI1, KANSL1L, CMSS1, WWP2,
SQLE, H3-3B, HDAC2, RPS14, FCHO2, ATAD2B, DDX1, BICD2, WASL, GDI1, DCP1B, METTL21A, IL20, PRRC2B, AFF1, CYBA, STARD4, DENND6A, PHIP, CAT, SNX3, RHEB, P4HB, IKZF3, SLC38A2,
PRRC2A, DEGS1, YARS1, S100PBP, EIF4A2, SCARB1, PPP1R3E, POLR3B, PCNA, DRG2, SYNCRIP, SOCS1, LDHA, FAM8A1, RAD54L2, STX16, ERLEC1, ASB3, EIF1, SKI, DHTKD1, ACADM, WDTC1, SMIM8, UFL1,
OAT, SANBR, SLC2A4RG, CAMSAP2, SLC25A51, PEDS1-UBE2V1, PEDS1, SAMD11, TLE1, TM9SF3, SLC25A28, IL1RAP, ATP23, SYT7, RNF168, GATAD1, SAYSD1, B3GLCT, ARHGAP19, CLCC1, UCHL5, RO60, TSC1, SNRPB2, EFR3A,
BRD7, PRSS27, ZFAND5, AGO3, SMIM14, WASHC5, NSMCE2, IL7, GTF2H2C, PHF1, ARHGAP26, RGPD6, LSM14B, GTF2B, BEND6, ACAP3, TCP11L2, FXR1, ZNF292, SNAP29, PI4KA, NR0B2, TBL1X, ADPRS, ZFP62,
SLC25A16, FDX1, SUGCT, MPLKIP, LAP3, DYRK1A, MOB3A, IZUMO4, TTC6, KATNA1, FOXA1, RNF207, EEIG1, ANKRD36C, VIM, RTKN2, RPL24, CSRNP2, MTHFD2, TMEM50B, MXRA7, PKN2, H2AX, ABCB8, ORC2
